Organism: Homo sapiens
Source: miEAA, miRBase Seed family mature

microRNAs (1):
- hsa-miR-6134

microRNA set: GAGGUGG
